# scutellarin

Organism: Homo sapiens
Source: Harmonizome dataset CTD Gene-Chemical Interactions
Set type: chemical
Association: gene-chemical associations by manual literature curation
Measurement: association by literature curation

The glycosyloxyflavone which is the 7-O-glucuronide of scutellarein. (Chemical Entities of Biological Interest Ontology, CHEBI_61278)

Genes (8):
- APP (amyloid beta precursor protein)
- CASP3 (caspase 3)
- FGF2 (fibroblast growth factor 2)
- NOS2 (nitric oxide synthase 2)
- NOS3 (nitric oxide synthase 3)
- PKM (pyruvate kinase M1/2)
- PLA2G2A (phospholipase A2 group IIA)
- VEGFA (vascular endothelial growth factor A)

Link: http://ctdbase.org/detail.go?type=chem&acc=C484876
